Organism: Saccharomyces cerevisiae S288C
Source: Saccharomyces Genome Database phenotype annotations

Genes whose perturbation gives this phenotype (1):
- PLC1 (phosphatidylinositol phospholipase C): null, classical genetics, permissive temperature (23°C) PMID:8395015

Phenotype: ionic stress resistance: increased (cadmium dichloride)
Parent terms: is a ionic stress resistance: increased
